# PD231295

Organism: Homo sapiens
Source: Probes & Drugs

Targets (8):
- HTT (huntingtin): biochemical pActivity 5.0
- ALDH1A1 (aldehyde dehydrogenase 1 family member A1): biochemical pActivity 4.4
- TSHR (thyroid stimulating hormone receptor): biochemical pActivity 4.4
- LMNA (lamin A/C): biochemical pActivity 4.9
- RORC (RAR related orphan receptor C): biochemical pActivity 4.72
- AMPC: biochemical pActivity 5.05
- LEF: biochemical pActivity 5.5
- NPSR1 (neuropeptide S receptor 1): biochemical pActivity 5.0
